Organism: Rattus norvegicus
Source: Alliance of Genome Resources disease annotations
Evidence codes: IEA electronic annotation

Associated genes (1):
- Usb1 (U6 snRNA biogenesis phosphodiesterase 1): implicated via orthology, IEA based on USB1 (Hsa), usb1 (Dre)

Disease: poikiloderma with neutropenia
A skin disease characterized by poikiloderma, hyperkeratotic nails, generalized hyperkeratosis on palms and soles, neutropenia, short stature, and recurrent pulmonary infections and has material basis in mutation in the C16ORF57 gene on chromosome 16q13.
Identifier: DOID:0060551
Synonyms: Navajo immune deficient poikiloderma; Navajo poikiloderma; PN; poikiloderma with neutropenia, Clericuzio-type; USB1-related condition
Parent terms: is a autosomal recessive disease; is a neutropenia; is a Skin Abnormalities; is a Genetic Skin Diseases
